GO term: cell motility
Species: Escherichia coli K-12
Database: Gene Ontology annotations
Description: Any process involved in the controlled self-propelled movement of a cell that results in translocation of the cell from one place to another.
Identifier: GO:0048870
Synonyms: cell locomotion; movement of a cell
Parent terms: is a cellular process
Child terms with annotated genes: cilium or flagellum-dependent cell motility (56); cell migration (1); type IV pilus-dependent motility (2); cell swimming (4)
Aspect: biological process
Evidence codes: EXP inferred from experiment; IMP mutant phenotype; NAS non-traceable author statement

Genes annotated directly (9):
- plaP (putrescine:H(+) symporter PlaP): acts upstream of or within, IMP PMID:21266585
- pyrR (DNA-binding transcriptional activator PyrR): acts upstream of or within, EXP PMID:23651997
- recA (DNA recombination/repair protein RecA): acts upstream of or within, IMP PMID:17391508
- rpoA (RNA polymerase subunit alpha): involved in, NAS PMID:21806785
- rpoB (RNA polymerase subunit beta): involved in, NAS PMID:21806785
- rpoC (RNA polymerase subunit beta'): involved in, NAS PMID:21806785
- rpoN (RNA polymerase sigma factor RpoN): involved in, NAS PMID:21806785
- rpoZ (RNA polymerase subunit omega): involved in, NAS PMID:21806785
- tsr (methyl-accepting chemotaxis protein Tsr): involved in, IMP PMID:21803986

Complexes and other annotated entities (1):
- DNA-directed RNA polymerase holoenzyme complex, Sigma54 variant: involved in, NAS PMID:21806785

Further genes annotated to more specific terms (55):
AllF, cheY, cheZ, eutJ, flgA, flgB, flgC, flgE, flgF, flgG, flgH, flgI, flgJ, flgL, flhA, flhB, fliA, fliC, fliD, fliE, fliF, fliG, fliH, fliI, fliJ,
fliK, fliL, fliM, fliN, fliO, fliP, fliQ, fliR, fliS, fliT, malE, motA, motB, pgrR, ppdD, preA, uspE, ybiA, ycdX, ycdY, ycgR, yciG, ydcZ, ydgA, yehP,
yfgJ, yfiR, ymfA, yneE, yqaA
